GO term: extracellular matrix
Species: Rattus norvegicus
Database: Gene Ontology annotations
Description: A structure lying external to one or more cells, which provides structural support, biochemical or biomechanical cues for cells or tissues.
Identifier: GO:0031012
Synonyms: proteinaceous extracellular matrix
Parent terms: is a external encapsulating structure
Child terms with annotated genes: basement membrane (139); interstitial matrix (103); network-forming collagen trimer (8); specialized extracellular matrix (22); basement membrane/interstitial matrix interface (7)
Aspect: cellular component
Evidence codes: IBA biological aspect of ancestor; IDA direct assay; IEA electronic annotation; ISO sequence orthology; ISS sequence or structural similarity

Genes annotated directly (43):
- Adamts1 (ADAM metallopeptidase with thrombospondin type 1 motif, 1): is active in, IBA | located in, IDA PMID:15777654; IEA; ISO
- Ahsg (alpha-2-HS-glycoprotein): is active in, IBA | located in, IDA PMID:7794128
- Amtn (amelotin): located in, IDA PMID:16787391; IEA; ISO
- Bmp7 (bone morphogenetic protein 7): located in, IDA PMID:9626398
- Calr (calreticulin): located in, IDA PMID:12782144
- Ccn3 (cellular communication network factor 3): is active in, IBA | located in, IDA PMID:19286457; IEA
- Col11a1 (collagen type XI alpha 1 chain): is active in, IBA | located in, IDA PMID:17062562; ISO
- Col2a1 (collagen type II alpha 1 chain): is active in, IBA; ISO | located in, ISO
- Col3a1 (collagen type III alpha 1 chain): is active in, IBA | located in, IDA PMID:20610530; ISO
- Col5a3 (collagen type V alpha 3 chain): is active in, IBA | located in, IDA PMID:15383532
- Col6a1 (collagen type VI alpha 1 chain): is active in, ISO | located in, IEA; ISO
- Comp (cartilage oligomeric matrix protein): is active in, IBA | located in, IDA PMID:16778685; IEA; ISO
- Cthrc1 (collagen triple helix repeat containing 1): located in, IDA PMID:15618538
- Dmbt1 (deleted in malignant brain tumors 1): is active in, IBA | located in, IDA PMID:11121438; ISS; IEA; ISO
- Dspp (dentin sialophosphoprotein): located in, IDA PMID:16776771; ISO
- Epyc (epiphycan): is active in, IBA; IEA; ISO
- F2 (coagulation factor II, thrombin): is active in, IBA | located in, IDA PMID:21191574
- Fbln5 (fibulin 5): is active in, IBA | located in, ISS; ISO
- Fbn1 (fibrillin 1): is active in, IBA | located in, IDA PMID:15849235; IEA; ISO
- Fmod (fibromodulin): located in, IDA PMID:12941075; IEA
- Fn1 (fibronectin 1): is active in, ISO | located in, IDA PMID:17065553; ISO
- Gh1 (growth hormone 1): located in, IDA PMID:9255605
- Gpc1 (glypican 1): is active in, IBA | located in, IEA; ISS; ISO
- Hsp90aa1 (heat shock protein 90 alpha family class A member 1): located in, IDA PMID:15497505
- Hspg2 (heparan sulfate proteoglycan 2): located in, IDA PMID:15928048; ISO
- Htra1 (HtrA serine peptidase 1): is active in, IBA | located in, IDA PMID:22595117
- Lama3 (laminin subunit alpha 3): located in, IDA PMID:15928048
- Lamb1 (laminin subunit beta 1): located in, IDA PMID:15928048; ISO
- Lamc1 (laminin subunit gamma 1): located in, IDA PMID:15928048
- Lgals3 (galectin 3): is active in, IBA | located in, IDA PMID:11121438; ISO
- Lox (lysyl oxidase): is active in, IBA | located in, IDA PMID:16251195; IEA; ISO
- Ltbp1 (latent transforming growth factor beta binding protein 1): is active in, IBA | located in, IDA PMID:9766531; IEA; ISO
- Mgp (matrix Gla protein): is active in, IBA | located in, IDA PMID:11716499; IEA
- Mmp2 (matrix metallopeptidase 2): is active in, IEA; ISO | located in, IEA
- Mmp9 (matrix metallopeptidase 9): is active in, ISO | located in, IDA PMID:21191574; IEA
- Nid1 (nidogen 1): located in, IDA PMID:15928048; ISO
- Sod3 (superoxide dismutase 3): located in, IDA PMID:16372329
- Tgfb1 (transforming growth factor, beta 1): located in, IDA PMID:24224514; IEA; ISO
- Thbs4 (thrombospondin 4): is active in, IBA | located in, ISS; ISO
- Vcan (versican): located in, IDA PMID:12586779; ISO
- Vtn (vitronectin): is active in, ISO | located in, IDA PMID:2426279; ISO
- Vwa1 (von Willebrand factor A domain containing 1): is active in, IBA; ISO | located in, IEA; ISO
- Vwf (von Willebrand factor): is active in, IBA | located in, IDA PMID:1363524; IEA; ISO

Genes annotated directly: located in, IEA; ISO (39):
Itih1, Wnt7a, Lum, Podnl1, Lama1, Sned1, Rarres2, Ccbe1, Ihh, Emilin1, Gp6, Mmp11, Nid2, Hsd17b12, Wnt11, Wnt6, Fcgbp, Tectb, Alpl, Tfip11, Ccdc80, Hapln1, Col6a2, Loxl1, Tspan9,
Lama5, Pxdn, Olfml2a, Zp1, Vit, Smoc2, Rell2, Mmrn2, Olfml2b, Aspn, Kazald1, Mfap5, Col6a3, Bgn

Genes annotated directly: is active in, IBA | located in, IEA; ISO (29):
Thbs2, Thbs1, Ltbp3, Postn, Col1a1, Col6a6, Tnxb, Adamtsl2, Amelx, Optc, Oc90, Adamts2, Otog, Ltbp4, Ecm2, Tgfbi, Col10a1, Adamtsl4, Spon2, Hpse2, Matn3, Matn1, Gfod2, Tecta, Ssc5d,
Thsd4, Mmrn1, Timp1, Mfap4

Genes annotated directly: located in, ISO (40):
- Acan (aggrecan)
- Adamts17 (ADAM metallopeptidase with thrombospondin type 1 motif, 17)
- Agrn (agrin)
- Asz1 (ankyrin repeat, SAM and basic leucine zipper domain containing 1)
- Bcan (brevican)
- Bglap (bone gamma-carboxyglutamate protein)
- C20h6orf15 (similar to human chromosome 6 open reading frame 15)
- Cilp (cartilage intermediate layer protein)
- Clic3 (CLIC family member 3)
- Coch (cochlin)
- Crispld2 (cysteine-rich secretory protein LCCL domain containing 2)
- Egfl6 (EGF-like-domain, multiple 6)
- Egflam (EGF-like, fibronectin type III and laminin G domains)
- F3 (coagulation factor III, tissue factor)
- Fbln1 (fibulin 1)
- Fgf1 (fibroblast growth factor 1)
- Glg1 (golgi glycoprotein 1)
- Il1rl1 (interleukin 1 receptor-like 1)
- Mamdc2 (MAM domain containing 2)
- Nav2 (neuron navigator 2)
- Ndnf (neuron-derived neurotrophic factor)
- Npnt (nephronectin)
- Omd (osteomodulin)
- Ptprz1 (protein tyrosine phosphatase, receptor type Z1)
- Ptx3 (pentraxin 3)
- Serac1 (serine active site containing 1)
- Serpine1 (serpin family E member 1)
- Serpine2 (serpin family E member 2)
- Sfrp1 (secreted frizzled-related protein 1)
- Sfrp2 (secreted frizzled-related protein 2)
- Shh (sonic hedgehog signaling molecule)
- Tgm2 (transglutaminase 2)
- Tnc (tenascin C)
- Tnfrsf11b (TNF receptor superfamily member 11B)
- Vwc2 (von Willebrand factor C domain containing 2)
- Wnt2 (Wnt family member 2)
- Wnt3 (Wnt family member 3)
- Wnt4 (Wnt family member 4)
- Wnt5a (Wnt family member 5A)
- Wnt5b (Wnt family member 5B)

Genes annotated directly: is active in, IBA (64):
- Angptl2 (angiopoietin-like 2)
- Frem2 (FRAS1 related extracellular matrix 2)
- Loxl4 (lysyl oxidase-like 4)
- Creld1 (CRELD disulfide isomerase 1)
- Frem1 (Fras1 related extracellular matrix 1)
- Adamtsl1 (ADAMTS-like 1)
- Angptl7 (angiopoietin like 7)
- Fcgbpl1 (Fc fragment of IgG binding protein-like 1)
- Ccn1 (cellular communication network factor 1)
- Fgl2 (fibrinogen-like 2)
- Bmper (BMP-binding endothelial regulator)
- Col9a2 (collagen type IX alpha 2 chain)
- Fgb (fibrinogen beta chain)
- Emilin2 (elastin microfibril interfacer 2)
- Frem3 (FRAS1 related extracellular matrix 3)
- Adamts6 (ADAM metallopeptidase with thrombospondin type 1 motif, 6)
- Sspo (SCO-spondin)
- Fgg (fibrinogen gamma chain)
- Adamts16 (ADAM metallopeptidase with thrombospondin type 1 motif, 16)
- Hpse (heparanase)
- Fcnb (ficolin B)
- Col18a1 (collagen type XVIII alpha 1 chain)
- Col27a1 (collagen type XXVII alpha 1 chain)
- Adamts20 (ADAM metallopeptidase with thrombospondin type 1 motif, 20)
- Fibcd1 (fibrinogen C domain containing 1)
- Adamts3 (ADAM metallopeptidase with thrombospondin type 1, motif 3)
- Adamtsl3 (ADAMTS-like 3)
- Timp3 (TIMP metallopeptidase inhibitor 3)
- Efemp2 (EGF-like fibulin extracellular matrix protein 2)
- Fras1 (Fraser extracellular matrix complex subunit 1)
- Muc5b (mucin 5B, oligomeric mucus/gel-forming)
- Angptl1 (angiopoietin-like 1)
- Mepe (matrix extracellular phosphoglycoprotein)
- Angptl4 (angiopoietin-like 4)
- Angpt2 (angiopoietin 2)
- Adamts14 (ADAM metallopeptidase with thrombospondin type 1 motif, 14)
- Ccn5 (cellular communication network factor 5)
- Adamts4 (ADAM metallopeptidase with thrombospondin type 1 motif, 4)
- Plod2 (procollagen lysine, 2-oxoglutarate 5-dioxygenase 2)
- Ccn4 (cellular communication network factor 4)
- Spon1 (spondin 1)
- Muc6 (mucin 6, oligomeric mucus/gel-forming)
- Angpt4 (angiopoietin 4)
- Adamts13 (ADAM metallopeptidase with thrombospondin type 1 motif, 13)
- Col23a1 (collagen type XXIII alpha 1 chain)
- Col8a1 (collagen type VIII alpha 1 chain)
- Adamts18 (ADAM metallopeptidase with thrombospondin type 1 motif, 18)
- Col28a1 (collagen type XXVIII alpha 1 chain)
- Ltbp2 (latent transforming growth factor beta binding protein 2)
- Angptl3 (angiopoietin-like 3)
- Creld2 (CRELD disulfide isomerase 2)
- Fgl1 (fibrinogen-like 1)
- Angpt1 (angiopoietin 1)
- Fcna (ficolin A)
- Emilin3 (elastin microfibril interfacer 3)
- Timp4 (TIMP metallopeptidase inhibitor 4)
- Plod1 (procollagen-lysine, 2-oxoglutarate 5-dioxygenase 1)
- Scara3 (scavenger receptor class A, member 3)
- Chadl (chondroadherin-like)
- Col11a2 (collagen type XI alpha 2 chain)
- Timp2 (TIMP metallopeptidase inhibitor 2)
- Adamts12 (ADAM metallopeptidase with thrombospondin type 1 motif, 12)
- Adamts19 (ADAM metallopeptidase with thrombospondin type 1 motif, 19)
- Col12a1 (collagen type XII alpha 1 chain)

Genes annotated directly: located in, IEA (36):
Mmp24, Mmp14, Mmp1b, Mmp16, Mmp8, Mmp7, Ttc27, Vwa2, Prss34, Mmp15, Mmp23, Mmp21, Mmp12, Col4a5, Mmp25, Mmp20, Mmp10, Col4a6, Hmcn1, Hmcn2, Mmp27, Zp4, Col4a4, Mfap2, Frrs1,
Gpc4, Eln, Mmp17, Gpc3, Mmp3, Mmp13, Mmp19, Mmp28, Col4a3, Gpc5, Nepn

Genes annotated directly: is active in, IBA | located in, ISO (27):
- Adamts7 (ADAM metallopeptidase with thrombospondin type 1 motif, 7)
- Tgm4 (transglutaminase 4)
- Col6a5 (collagen type VI alpha 5 chain)
- Phospho1 (phosphoethanolamine/phosphocholine phosphatase 1)
- Muc2 (mucin 2, oligomeric mucus/gel-forming)
- Tnn (tenascin N)
- Pcsk6 (proprotein convertase subtilisin/kexin type 6)
- Adamts9 (ADAM metallopeptidase with thrombospondin type 1 motif, 9)
- Dmp1 (dentin matrix acidic phosphoprotein 1)
- Emid1 (EMI domain containing 1)
- Efemp1 (EGF-like fibulin extracellular matrix protein 1)
- Matn4 (matrilin 4)
- Sparc (secreted protein acidic and cysteine rich)
- Ccn2 (cellular communication network factor 2)
- Col1a2 (collagen type I alpha 2 chain)
- Matn2 (matrilin 2)
- Reln (reelin)
- Spock3 (SPARC/osteonectin, cwcv and kazal like domains proteoglycan 3)
- Fbln7 (fibulin 7)
- Plod3 (procollagen-lysine, 2-oxoglutarate 5-dioxygenase 3)
- Col26a1 (collagen type XXVI alpha 1 chain)
- Col5a1 (collagen type V alpha 1 chain)
- Tnr (tenascin R)
- Adamtsl5 (ADAMTS-like 5)
- Ucma (upper zone of growth plate and cartilage matrix associated)
- Enam (enamelin)
- Adamts10 (ADAM metallopeptidase with thrombospondin type 1 motif, 10)

Genes annotated directly: is active in, IBA | located in, IEA (10):
- Adamts15 (ADAM metallopeptidase with thrombospondin type 1 motif, 15)
- Adamts5 (ADAM metallopeptidase with thrombospondin type 1 motif, 5)
- Adamts8 (ADAM metallopeptidase with thrombospondin type 1 motif, 8)
- Col4a1 (collagen type IV alpha 1 chain)
- Col4a2 (collagen type IV alpha 2 chain)
- Gpc2 (glypican 2)
- Gpc6 (glypican 6)
- Loxl2 (lysyl oxidase-like 2)
- Otogl (otogelin-like)
- Sparcl1 (SPARC like 1)

Genes annotated directly: located in, ISS; ISO (8):
Gpld1, Zp2, Cpz, Apoe, Hapln2, Tgfb3, Tgfb2, Zp3

Shown not to apply (1):
- Plat (plasminogen activator, tissue type): located in, ISO

Further genes annotated to more specific terms (96):
Ache, Acta2, Aebp1, Alb, Ang, Anxa2, Cask, Ccn6, Cd151, Cilp2, Col14a1, Col15a1, Col16a1, Col17a1, Col19a1, Col20a1, Col22a1, Col24a1, Col5a2, Col6a4, Col7a1, Col9a1, Col9a3, Colq, Cst3,
Dag1, Dcn, Dlg1, Ecm1, Efna5, Entpd1, Entpd2, Fbln2, Fbn2, Fgf9, Gsto1, Hapln3, Hapln4, Igf1, Igfbp7, Igfbpl1, Impg1, Impg2, Itga6, Itgb1, Itgb4, Lama2, Lama4, Lamb2, Lamb3,
Lamc2, Lamc3, Loxl3, Megf8, Megf9, Mfap1a, Ncan, Nell1, Nphs1, Ntn1, Ntn3, Ntn4, Ntn5, Nyx, Ogn, Oit3, P3h1, P3h2, Papln, Pcolce, Pcolce2, Pmp22, Podn, Ptn, Rbp3,
Rpsa, Rspo1, Rspo2, Rspo3, Rspo4, Rtbdn, Runx1, Serpinf1, Slit1, Slit2, Smc3, Smoc1, Spn, Spock1, Spock2, Tf, Thbs3, Tinag, Tspear, Ush2a, Vegfa
